Organism: Mus musculus
Source: miEAA, GO Annotations indirect mature

microRNAs (1):
mmu-miR-223-3p

microRNA set: microprocessor complex (GO:0070877)
